sodium:sulfate symporter activity
Homo sapiens, Gene Ontology annotations

Enables the transfer of a solute or solutes from one side of a membrane to the other according to the reaction: sulfate(out) + Na+(out) = sulfate(in) + Na+(in).

Identifier: GO:0015382
Synonyms: sodium:sulphate symporter activity
Parent terms: is a secondary active sulfate transmembrane transporter activity; is a solute:sodium symporter activity
Aspect: molecular function
Evidence codes: IBA biological aspect of ancestor; IDA direct assay; IEA electronic annotation; TAS traceable author statement

Genes annotated directly (2):
- SLC13A1 (solute carrier family 13 member 1): enables, IDA PMID:11161786; IDA PMID:38552027; IDA PMID:39576865; TAS; 2 more
- SLC13A4 (solute carrier family 13 member 4): enables, IDA PMID:10535998; TAS PMID:10535998; IDA PMID:15607730; TAS
